Gene list: GOBP_RESPONSE_TO_IMMOBILIZATION_STRESS
Species: Homo sapiens
Database: MSigDB 2026.2.Hs, GO biological process
Description: response to immobilization stress
Exact source: GO:0035902

Members (22):
PPP1R9B, PITX3, MYRF, GPI, TFF1, LRP11, GLTP, FOS, SOD2, FOXO4, TGFB1, PENK, FAAH, GAL, BRD1, MDM2, FOXO3, GOT1, REN, UGT8, UCN3, CYP1A1
